Phenotype: decreased skeletal muscle glycogen level
Species: Mus musculus
Database: Mouse Genome Informatics, Mammalian Phenotype annotations of single-gene genotypes
Description: less than the normal concentration of a readily converted carbohydrate reserve in skeletal muscle
Identifier: MP:0010399
Synonyms: decreased striated muscle glycogen level; reduced skeletal muscle glycogen level; reduced striated muscle glycogen level
Parent terms: is a abnormal skeletal muscle glycogen level; is a decreased muscle glycogen level

Genes whose perturbation gives this phenotype (18):
- Acta1 (actin alpha 1, skeletal muscle): Acta1<tm1Jll>/Acta1<tm1Jll> PMID:12138199
- Adra1b (adrenergic receptor, alpha 1b): Adra1b<tm1Cta>/Adra1b<tm1Cta> PMID:14581480
- Ccr5 (C-C motif chemokine receptor 5): Ccr5<tm1Kuz>/Ccr5<tm1Kuz> PMID:26740279
- Cd36 (CD36 molecule): Cd36<tm1Mfe>/Cd36<tm1Mfe> PMID:25596128
- Gbe1 (1,4-alpha-glucan branching enzyme 1): Gbe1<tm1.1Hoa>/Gbe1<tm1.1Hoa> PMID:21856731
- Gys1 (glycogen synthase 1, muscle): Gys1<tm1.1Arte>/Gys1<tm1.1Arte> PMID:21035757; Gys1<tm1.1Arte>/Gys1<+> PMID:21035757
- Irs2 (insulin receptor substrate 2): Irs2<tm1Mfw>/Irs2<tm1Mfw> PMID:11812758
- Lipe (lipase E, hormone sensitive type): Lipe<tm1Land>/Lipe<tm1Land> PMID:16199803
- Plin5 (perilipin 5): Plin5<tm1e(KOMP)Wtsi>/Plin5<tm1e(KOMP)Wtsi> PMID:25161888
- Ppp1r3a (protein phosphatase 1, regulatory subunit 3A): Ppp1r3a<tm1Ptwc>/Ppp1r3a<tm1Ptwc> PMID:12606498; Ppp1r3a<tm1Adpr>/Ppp1r3a<tm1Adpr> PMID:11283248; Ppp1r3a<tm2Adpr>/Ppp1r3a<tm2Adpr> PMID:18232732; 1 more
- Ppp1r3c (protein phosphatase 1, regulatory subunit 3C): Ppp1r3c<tm1Ars>/Ppp1r3c<+> PMID:12727934
- Prkaa2 (protein kinase, AMP-activated, alpha 2 catalytic subunit): Prkaa2<tm1.1Vio>/Prkaa2<tm1.1Vio> PMID:12511592; Prkaa2<tm1.1Vio>/Prkaa2<tm1.1Vio> PMID:14573616
- Prkab2 (protein kinase, AMP-activated, beta 2 non-catalytic subunit): Prkab2<tm1.1Grst>/Prkab2<tm1.1Grst> PMID:20855892; Prkab2<Gt(AL0483)Wtsi>/Prkab2<Gt(AL0483)Wtsi> PMID:22586267
- Prkag3 (protein kinase, AMP-activated, gamma 3 non-catalytic subunit): Prkag3<tm1Sson>/Prkag3<tm1Sson> PMID:15247217
- Rps6ka3 (ribosomal protein S6 kinase A3): Rps6ka3<tm1Ljg>/Y PMID:11113183
- Samd4 (sterile alpha motif domain containing 4): Samd4<m1Btlr>/Samd4<m1Btlr> PMID:24799716
- Slc2a4 (solute carrier family 2 (facilitated glucose transporter), member 4): Slc2a4<tm1Mch>/Slc2a4<tm1Mch> PMID:11788366
- Twist2 (twist basic helix-loop-helix transcription factor 2): Twist2<tm1(cre)Dor>/Twist2<tm1(cre)Dor> PMID:12553906
